Organism: Xenopus laevis
Source: Gene Ontology annotations
Aspect: molecular function
Evidence codes: IEA electronic annotation

Genes annotated directly (1):
- ddc.L: enables, IEA

GO term: aromatic-L-amino-acid decarboxylase activity
Catalysis of the reaction: L-amino acid + H+ = R-H + CO2.
Identifier: GO:0004058
Parent terms: is a carboxy-lyase activity
